Kinase: PINK1 (PTEN induced kinase 1)
Species: Homo sapiens
Database: KEA3, PTMsigDB library
Content: substrates from PTMsigDB

Substrates (5):
- LETM1 (leucine zipper and EF-hand containing transmembrane protein 1)
- PINK1 (PTEN induced kinase 1)
- PRKN (parkin RBR E3 ubiquitin protein ligase)
- RHOT1 (ras homolog family member T1)
- ZNF746 (zinc finger protein 746)
